Organism: Homo sapiens
Source: miEAA, GO Annotations indirect mature

microRNAs (23):
hsa-miR-106a-5p, hsa-miR-106b-5p, hsa-miR-1245b-3p, hsa-miR-1270, hsa-miR-1303, hsa-miR-17-5p, hsa-miR-20a-5p, hsa-miR-20b-5p, hsa-miR-26b-5p, hsa-miR-27a-5p, hsa-miR-3153, hsa-miR-3682-5p, hsa-miR-4330, hsa-miR-4531, hsa-miR-4668-5p, hsa-miR-4683, hsa-miR-519d-3p, hsa-miR-526b-3p, hsa-miR-571, hsa-miR-620, hsa-miR-6733-5p, hsa-miR-6739-5p, hsa-miR-93-5p

microRNA set: regulation of astrocyte chemotaxis (GO:2000458)
